# NONHSAG022817

Organism: Homo sapiens
Source: miEAA, NPInter mature

microRNAs (6):
hsa-miR-323a-3p hsa-miR-205-5p hsa-miR-6835-3p hsa-miR-362-5p hsa-miR-329-3p hsa-miR-328-3p
